Organism: Canis lupus familiaris
Source: Gene Ontology annotations
Aspect: molecular function
Evidence codes: IEA electronic annotation

Genes annotated directly (1):
- SLC5A9 (solute carrier family 5 member 9): enables, IEA

Further genes annotated to more specific terms (12):
- SLC5A10 (solute carrier family 5 member 10)
- SLC45A3 (solute carrier family 45 member 3)
- SLC5A11 (solute carrier family 5 member 11)
- SLC45A1 (solute carrier family 45 member 1)
- SLC23A1 (solute carrier family 23 member 1)
- LOC607647 (sodium/glucose cotransporter 1-like)
- SLC5A4 (solute carrier family 5 member 4)
- SLC5A1 (solute carrier family 5 member 1)
- SLC45A4 (solute carrier family 45 member 4)
- SLC5A2 (solute carrier family 5 member 2)
- SLC45A2 (solute carrier family 45 member 2)
- SLC5A3 (solute carrier family 5 member 3)

GO term: carbohydrate:monoatomic cation symporter activity
Enables the transfer of a solute or solutes from one side of a membrane to the other according to the reaction: sugar(out) + cation(out) = sugar(in) + cation(in).
Identifier: GO:0005402
Synonyms: cation/sugar symporter activity; cation:sugar symporter activity
Parent terms: is a carbohydrate transmembrane transporter activity; is a solute:monoatomic cation symporter activity
Child terms with annotated genes: carbohydrate:proton symporter activity (4); D-glucose:sodium symporter activity (8); L-ascorbate:sodium symporter activity (1); sucrose:monoatomic cation symporter activity (4)
